Organism: Pseudomonas aeruginosa PAO1
Source: Gene Ontology annotations
Aspect: molecular function
Evidence codes: IEA electronic annotation

Genes annotated directly (1):
- fda: enables, IEA

GO term: fructose-bisphosphate aldolase activity
Catalysis of the reaction: beta-D-fructose 1,6-bisphosphate = D-glyceraldehyde 3-phosphate + dihydroxyacetone phosphate.
Identifier: GO:0004332
Parent terms: is a aldehyde-lyase activity
